ZNF319 (zinc finger protein 319)
Homo sapiens, ChEA3 tissue library, innate immunity

Content: genes co-expressed with the factor in samples of this tissue

Co-expressed genes (300):
CANT1, HCK, LRP10, TFE3, NDST2, GRINA, SLC43A2, IL4R, SIRPA, SUSD6, RAB35, ZBTB22, USB1, PILRA, SBNO2, PDE4A, ZNF710, GNA15, PNKD, PLIN3, ARHGEF10L, RHBDF2, SCARF1, VPS37C, GMIP,
PRKCH, TNFRSF1A, HPS6, TLR2, DSE, ANPEP, PPP1R18, RP11-343C2.11, AC006449.1, AC006449.2, PITPNA, CD44, N4BP1, TOR4A, ABCC1, TRPC4AP, BTN2A1, STOM, VAV1, ZDHHC5, CCDC71, RAB5C, IFNAR2, SEMA4B, GRAMD1A,
EMILIN2, PDE4DIP, USP19, FLVCR2, LIMK2, LYN, ZNF513, B4GALT1, PRKCD, KIFC3, TMEM214, CEBPB, PHRF1, NPTN, DAPK1, PLD2, MMP14, LILRB1, PPP1R3D, CYB5R3, FTH1, LMF2, TMEM50A, TMBIM1, TMEM127,
PSTPIP2, CAMTA2, SMPDL3A, RP11-111K18.1, CD163, SURF4, WBP2, PIP4P1, QSOX1, FLII, DTX2, SLC39A8, MXD1, SLC4A2, CHST2, KDM8, SLC39A1, NAMPT, GPR137B, MBOAT7, CC2D1B, LILRB2, TLNRD1, MTF1, CERS2,
ISY1-RAB43, CCM2L, A4GALT, MOGS, ACP2, CD82, THEMIS2, TOM1, DNM2, ADGRE1, SLC2A6, ZSWIM4, KEAP1, NUP62, ARHGEF11, ADPGK, SLC16A10, ELL2, SRC, PIK3R5, SLC3A2, NR1H2, CD300E, AP2A1, ELF4,
DNAJB12, DLST, LILRB4, NAA60, RNF31, ABR, RAB43, SLC22A4, EHBP1L1, AC145212.2, ACSL1, BCL3, C6orf47, PFKFB3, TMEM165, PLEKHM2, IL7R, PGAP6, ZNF707, CXCL16, VPS11, GPR84, LLNLF-176F2.1, SEMA4A, GNA12,
LAMB3, CTDP1, MAN2B1, PID1, UPF1, BAHD1, NINJ1, IKBKG, C3AR1, ARL8A, ZBTB47, PHETA2, AMPD3, SREBF1, RNF185, GAK, CNOT11, CD53, EHD4, MSC, PTPRJ, ADGRE2, ATOSB, RELA, NIBAN2,
MAPK7, SAMSN1, SLC7A7, ADAMDEC1, GPSM3, SLC11A1, HS3ST3B1, FADD, TRAF3, ELL, ZSWIM8, ABI1, ZFYVE27, MLLT6, SH3PXD2B, MCTP1, IFNGR2, TRAPPC14, DRAM1, SESN2, MVP, ARSB, RAB1B, IPPK, SRGN,
DOCK4, MED25, TADA2B, IL10RB, TNIP1, TSHZ3, STEAP3, CSF1R, NECTIN2, SPI1, FBXL12, FOXO4, MTCH1, NFE2L2, ZBTB45, LTBR, CASP4, MAP3K11, ABCC3, ZNF746, PEDS1-UBE2V1, CHPF2, RNPEP, PAPSS2, TBC1D30,
C1QTNF1, MGAT2, SLC31A2, MAFB, PSEN1, PLEKHM1, ZNF646, DNASE1L1, UNC13D, CYTH1, FAM120AOS, CTSL, PLXND1, TNFAIP6, PPP1R12C, GRB2, DCAF15, SNX33, SOD2, RNF10, HLA-B, NCKAP5L, TICAM1, MYPOP, CDK9,
FMNL1, ST3GAL1, RHOG, TMEM115, LILRB3, LACTB, HMGXB3, CHTF8, TMEM185B, PTPN1, PNRC1, CARD6, CTDSP1, SLC11A2, OSCAR, VASP, PNPLA2, CLEC4E, FKRP, PHC2, YRDC, NECAP2, ARAP1, GNAI2, C1QC,
ARRB2, MAP7D1, GPAT4, NPLOC4, AAR2, SGMS1, CTSZ, C8orf76, SNX9, CD14, NKIRAS2, UBE2D1, PHAF1, CCR5, IRF5, IL2RA, LTBP2, FURIN, PLAUR, CLPTM1, WTAP, ELK1, GORAB, ATF6, EML3
